eye development
Bos taurus, Gene Ontology annotations

The process whose specific outcome is the progression of the eye over time, from its formation to the mature structure. The eye is the organ of sight.

Identifier: GO:0001654
Parent terms: is a sensory organ development; part of visual system development
Child terms with annotated genes: camera-type eye development (102); eye morphogenesis (49)
Aspect: biological process
Evidence codes: IBA biological aspect of ancestor; IEA electronic annotation; ISS sequence or structural similarity

Genes annotated directly (5):
- ZDHHC16 (zinc finger DHHC-type palmitoyltransferase 16): involved in, ISS
- MAB21L1 (mab-21 like 1): involved in, ISS; IEA
- TGFB2 (transforming growth factor beta 2): involved in, ISS
- SMG9 (SMG9 nonsense mediated mRNA decay factor): involved in, IEA; ISS
- RAB18 (RAB18, member RAS oncogene family): involved in, ISS

Genes annotated directly: involved in, IEA (23):
ATF6 ABCB5 MAB21L2 FREM2 FOXE3 A0AAA9SKG6 SMOC1 SIPA1L3 BMP6 RS1 BLOC1S3 CHRDL1 SH3PXD2B FZD5 CPAMD8 PMEL SCO2 BMP7 TYRP1 PXDN SIX3 SLC39A5 ADAMTS18

Genes annotated directly: involved in, IBA (6):
- MEIS1 (Meis homeobox 1)
- MEIS3 (Meis homeobox 3)
- PBX1 (PBX homeobox 1)
- PBX3 (PBX homeobox 3)
- PBX4 (PBX homeobox 4)
- SIX6 (SIX homeobox 6)

Further genes annotated to more specific terms (105):
- A0A3Q1MI16
- ACTL6A (actin like 6A)
- ACVRL1 (activin A receptor like type 1)
- ALDH1A3 (aldehyde dehydrogenase 1 family member A3)
- ANGPTL7 (angiopoietin like 7)
- ATF4 (activating transcription factor 4)
- ATOH7 (atonal bHLH transcription factor 7)
- BFSP1 (beaded filament structural protein 1)
- BMPR2 (bone morphogenetic protein receptor type 2)
- C5H12orf57 (chromosome 5 C12orf57 homolog)
- CALB1 (calbindin 1)
- CHD7 (chromodomain helicase DNA binding protein 7)
- CLDN19 (claudin 19)
- CLDN3 (claudin 3)
- CNGA3 (cyclic nucleotide gated channel subunit alpha 3)
- COL5A1 (collagen type V alpha 1 chain)
- COL5A2 (collagen type V alpha 2 chain)
- CRB1 (crumbs cell polarity complex component 1)
- CRB2 (crumbs cell polarity complex component 2)
- CRYAA (crystallin alpha A)
- CRYBA1 (crystallin beta A1)
- CRYBA2 (crystallin beta A2)
- CRYBA4 (crystallin beta A4)
- CRYBB1 (crystallin beta B1)
- CRYBB2 (crystallin beta B2)
- CRYBB3 (crystallin beta B3)
- CRYBG3 (crystallin beta-gamma domain containing 3)
- CRYGA (crystallin, gamma A)
- CRYGB (crystallin gamma B)
- CRYGC (crystallin gamma C)
- CRYGD (crystallin gamma D)
- CRYGS (crystallin gamma S)
- CYP1B1 (cytochrome P450 family 1 subfamily B member 1)
- DCX (doublecortin)
- DLL1 (delta like canonical Notch ligand 1)
- DRD2 (dopamine receptor D2)
- DZANK1 (double zinc ribbon and ankyrin repeat domains 1)
- EFEMP1 (EGF containing fibulin extracellular matrix protein 1)
- FBN2 (fibrillin 2)
- FOXF2 (forkhead box F2)
- FOXL2 (forkhead box L2)
- GPM6A (glycoprotein M6A)
- HDAC1 (histone deacetylase 1)
- HIPK2 (homeodomain interacting protein kinase 2)
- INHBA (inhibin subunit beta A)
- LAMA1 (laminin subunit alpha 1)
- LCTL (lactase like)
- LOC538688 (gamma-crystallin F)
- LRP5 (LDL receptor related protein 5)
- MAF (MAF bZIP transcription factor)
- MED1 (mediator complex subunit 1)
- MEGF11 (multiple EGF like domains 11)
- MFAP2 (microfibril associated protein 2)
- MFAP5 (microfibril associated protein 5)
- NEUROD1 (neuronal differentiation 1)
- NEUROD4 (neuronal differentiation 4)
- NF2 (NF2, moesin-ezrin-radixin like (MERLIN) tumor suppressor)
- NIPBL (NIPBL cohesin loading factor)
- NRL (neural retina leucine zipper)
- OPN5 (opsin 5)
- OSR2 (odd-skipped related transciption factor 2)
- PAX6 (paired box 6)
- PDE6A (phosphodiesterase 6A)
- PDE6B (phosphodiesterase 6B)
- PDGFRB (platelet derived growth factor receptor beta)
- PHACTR4 (phosphatase and actin regulator 4)
- PITX3 (paired like homeodomain 3)
- PLA2G16 (phospholipase A2, group XVI)
- POU4F2 (POU class 4 homeobox 2)
- PRICKLE1 (prickle planar cell polarity protein 1)
- PROM1 (prominin 1)
- PROX1 (prospero homeobox 1)
- PROX2 (prospero homeobox 2)
- PRSS56 (serine protease 56)
- PTF1A (pancreas associated transcription factor 1a)
- PTPRM (protein tyrosine phosphatase receptor type M)
- RAB3GAP1 (RAB3 GTPase activating protein catalytic subunit 1)
- RD3 (RD3 regulator of GUCY2D)
- RORB (RAR related orphan receptor B)
- RP1 (RP1 axonemal microtubule associated)
- RP1L1 (RP1 like 1)
- SAMD7 (sterile alpha motif domain containing 7)
- SAXO6 (stabilizer of axonemal microtubules 6)
- SDK2 (sidekick cell adhesion molecule 2)
- SLC17A6 (solute carrier family 17 member 6)
- SLC1A1 (solute carrier family 1 member 1)
- SLC6A3 (solute carrier family 6 member 3)
- SMARCA4 (SWI/SNF related, matrix associated, actin dependent regulator of chromatin, subfamily a, member 4)
- SMARCD3 (SWI/SNF related, matrix associated, actin dependent regulator of chromatin, subfamily d, member 3)
- SOX11 (SRY-box transcription factor 11)
- SOX12 (SRY-box transcription factor 12)
- STAT3 (signal transducer and activator of transcription 3)
- STRA6 (signaling receptor and transporter of retinol STRA6)
- TBC1D32 (TBC1 domain family member 32)
- TBX2 (T-box transcription factor 2)
- TDRD7 (tudor domain containing 7)
- TENM3 (teneurin transmembrane protein 3)
- TFAP2A (transcription factor AP-2 alpha)
- TH (tyrosine hydroxylase)
- THY1 (Thy-1 cell surface antigen)
- TMOD1 (tropomodulin 1)
- TSPAN12 (tetraspanin 12)
- TWIST1 (twist family bHLH transcription factor 1)
- ZHX2 (zinc fingers and homeoboxes 2)
- ZNF513 (zinc finger protein 513)
